Organism: Macaca mulatta
Source: Gene Ontology annotations
Aspect: biological process
Evidence codes: IBA biological aspect of ancestor; IEA electronic annotation; ISS sequence or structural similarity

Genes annotated directly (3):
- ZNF319 (zinc finger protein 319): involved in, IBA; IEA
- SOD1 (superoxide dismutase 1): involved in, ISS
- SLC28A2 (solute carrier family 28 member 2): involved in, IBA

Genes annotated directly: involved in, IEA (7):
WHRN, CRB2, CDH3, RPE65, TULP1, BBS1, POC1B

Further genes annotated to more specific terms (21):
USH2A USH1C ADGRV1 SLC2A1 USH1G PROM1 IQCB1 SNAP25 SPATA7 CDHR1 MAK LOC696443 CIB2 NPHP3 CDH23 BBS10 NXNL2 CLRN1 PCDH15 A0A1D5QA68 USP45

GO term: retina homeostasis
A tissue homeostatic process involved in the maintenance of an internal equilibrium within the retina of the eye, including control of cellular proliferation and death and control of metabolic function.
Identifier: GO:0001895
Parent terms: is a tissue homeostasis
Child terms with annotated genes: photoreceptor cell maintenance (22)
